# RXRA-19796622

Organism: Mus musculus
Source: Enrichr library ESCAPE
Set type: gene sets from embryonic stem cell studies: binding targets, perturbation responses, interactions and screen hits
Resource: http://www.maayanlab.net/ESCAPE/

Up-regulated or higher (852):
Sox17, Slc38a4, Efnb1, Adipoq, Trp53rkb, Stra8, Gm525, Pgam2, Krt6a, Fancd2os, Pbp2, Scx, Lhx9, Abtb3, Olig3, Cryge, Plekha2, A630044M17Rik, Btn1a1, Vpreb1a, S100a13, Pyy, Obsl1, Pklr, Lims2,
Or1n2, Xbp1, Tgfb2, Capn3, Spata22, Ptprcap, Mapt, Dixdc1, Baiap3, Ppp1r2-ps7, Tpsg1, RP23-394O9.3, 1700028I16Rik, Them7, Irak4, Defa-rs10, Or4c105, G430049J08Rik, Hoxb2, Chst5, Pde10a, Fgf22, Eif1ad15, Ampd3, Msh4,
Baalc, Hoxa3, Synpr, 4933413J09Rik, Hid1, Cfap91, Ly6c1, AI836003, Kirrel1, Rgs8, Ppp2r5a, Wnt7a, Sgms2, Mettl5os, Slc16a4, Shpk, Mmrn2, Hal, 6430548M08Rik, Abat, Nlrc4, Dapk2, Gm5086, Lrrc24, Gsg1,
RP23-336F11.32, Gm11545, Fabp3, Arhgap18, Avpi1, Tril, Anxa3, Dnah17, Hhip, B3galnt1, Fam221b, Oas1d, Il34, Cfap161, Erc2, Irak3, Gm5606, Rhox6, Sh3tc2, Ffar2, Dync1i1, Dlx1as, Fam161a, Morn5, Vstm5,
Casr, LOC675962, Tmprss5, Stard8, Rhobtb1, Crygd, Srst, Slc7a9, Cdyl2, Mesp1, Rin3, Lap3, Man1c1, E130201H02Rik, Tie1, Bhmt, Kyat3, Bmper, Dkk1, 9530062K07Rik, Slc5a1, Prrt4, Laptm5, 2310014F06Rik, Synpo2l,
Sox6, Srxn1, Fgf1, Gsx1, Ubap1l, Pdgfra, 1700021A07Rik, Oas1g, Kank4, Cpt1a, Dsg1a, BC080695, Cryba4, Cntfr, Rassf10, Scrg1, Thrsp, Cspg5, Igsf21, Zbtb10, Kpna7, Kctd19, Gipc2, Zfpm1, BC046404,
Vegfc, BC061212, Mmp9, Mgat3, BC055111, Hoxb13, H60c, Atoh7, Sgpp2, Gm1070, Tspan1, Zfp264, Apoe, Cxcl10, E2f2, Clps, Edn1, Tamalin, Zbtb2, Gas7, Mpp4, Tmem45b, Lpar3, Acta1, Zscan5b,
Cyp2b10, Ppp1r9b, Spock3, Treml1, Casq1, Clec2l, Ikbke, Dpysl4, Klb, Gm6189, Ocm, Shoc2, Grid2, Rnf128, Abo, Mylip, Crb2, Cst9, Hoxa10, Kcnab2, Baat, Chrna1, Srgn, Tafa4, Eci3,
Or13g1, Igll1, Kcnmb2, C1qtnf9, Wnt3a, Mras, Tchh, Cyp2b9, Gpr20, Armc2, Crygc, Akr1c21, Sox7, Wfikkn1, Lrrc15, Folr1, Slamf9, Pltp, Htra1, Cst13, Gzmg, E030047P09Rik, Odad4, Chct1, Maml2,
Mcc, Hormad1, St6galnac2, Vmn1r237, Gprc5a, Cited1, 1700016J18Rik, C78900, Optn, Ankrd2, Ap3m2, Morn3, Pth1r, Gp5, Tmem179, Ctla2a, Cmbl, Pirt, 2310043M15Rik, Crhbp, Ppp1r9a, Myo1f, Tead4, Flrt3, Folr2,
Tfpi, Lgals6, Themis, Phf11d, Mnx1, A930001A20Rik, Lats2, 9330133O14Rik, Krtap19-3, Pdhx, 4930579C12Rik, Robo4, Ppp1r18, Ppp1r14d, Insyn1, Cdx2, Tdpoz8, Jam2, ABP1, Slc35f4, Gng13, Apobec2, Or56b1b, Slc39a4, St3gal1,
Hoxd9, Lama1, Mobp, Calcoco2, Tgfbi, Slc25a21, Gata2, Gata4, Kdelr3, A730020M07Rik, Glipr2, Adap1, Tlr5, Rab37, Lce3b, Lgals1, Krt23, Crygf, Pde2a, Vim, Itga9, Tekt2, 4930455B14Rik, Arhgef10l, Adcy4,
Mymx, Lonrf2, Hspb3, Chi3l1, Dram1, Akr1c13, 2210016H18Rik, Abca1, 4833419G08Rik, Dnai7, Spp1, Nxph3, Dleu7, Esx1, Naalad2, 2410137M14Rik, Or4m1, Ablim2, Slc6a1, Cwh43, Gdf15, Tnfrsf17, Ptgfrn, Art5, Or4c10b,
Nup62cl, Akr1c12, Scnn1g, Or6d12, Or8b3, Crct1, Xaf1, GM1387, Prph, Cage1, DUSP13, Tmem252, Acod1, Tmt1b, Chl1, Mfge8, Tnni3k, Ntn1, Card11, Gjb1, Catsperz, Myot, Heg1, Stra6, Actl10,
Sorcs2, Ryr3, Phf19, Ak7, Nedd9, 4833447P13Rik, Csta1, Dipk1c, Atp1a4, Emx2, Msantd5f1, Plaur, Slc22a15, She, Nuak1, S100a5, Hspb8, Serpinb9b, Rgn, Vax1, Piwil4, Gpr83, Plb1, Nlrx1, Pmis2,
Acss2, Tnnt3, Flicr, Slc25a20, LOC639639, Bach2, Trpm6, Ano1, Ict1os, Gabarapl2, Abhd15, Hebp1, Obox6, Ube2dnl1, Gata6, Ptgdr, Tspan32, Cited4, Mob3c, Serpina1a, Ryr2, Afap1l1, Ca5a, Fxyd1, 2900052L18Rik,
Uox, Ldlrad4, Ceacam10, Oas1a, Mst1r, Myom2, Nckap5, Hoxa7, Calhm5, 2210409E12Rik, Sik1, BC048679, 4833419E13Rik, Emp1, Casq2, Serpinb9e, Apol7b, Cd37, Lgals2, Glis2, Defa-rs2, Slc25a4, Nckap1l, Zfhx2, Myo1g,
Steap2, Cpeb1, Hoxa9, Parm1, E030013I19Rik, Rflna, Zc3h12a, Cyp1b1, Fut4, Hoxa1, D2Ertd168e, Slc23a3, Gna14, Bhmt2, 4930430J02Rik, Cdrt4, Kcnh1, Ighm, Xlr5c, Ccnd3, Gpr171, Myom1, Pabpn1l, Egfl6, Cabp4,
Usp17ld, Vit, Exoc3l4, Mypn, Lim2, Xpnpep2, Styxl1, Clcn2, Slc5a5, Srms, Vtcn1, Pnlip, Serpinb1b, Oas2, Zfp516, Cidec, AI747448, Abca13, Ptcra, Saa2, Nlrc3, 2610300M13Rik, Or6c76b, Nlrp4f, Ago4,
Klhl35, Pcolce, Scg5, Six2, Kit, Kdr, Stambpl1, Cdhr5, Sash3, GM7963, Sp5, Urgcp, Cebpa, Frat1, Kcng4, 4930546C10Rik, Ncoa7, Slc16a9, Ctsm, Msantd5f6, Foxc1, Ceacam20, Tbx3, Arhgap42, Pmp22,
Capns1, Edn2, BC006779, Steap1, Hspb1, Msc, Gjb5, Pla2g12b, Gm5820, Tead1, Abca3, Plet1, Cubn, Fabp12, Dnah6, Afap1l2, Abca6, Vwa3b, Crisp4, Usp17lc, Dpp4, Nid1, Tfcp2l1, 9430091E24Rik, Aspa,
Col13a1, Afap1, Cobl, Nlrp5, Gm4856, Tmem92, Rhox10, Igkv4-55, Slc18a1, Hpx, Oprl1, Lrrn4cl, 1700038P13Rik, Foxa2, Krt42, Pdgfrl, 2410124H12Rik, Ctnnal1, Lix1l, Ap3b2, Col4a1, Rnf185, Tbc1d21, Rfx4, Fbp1,
Rasgrp2, C330004M20Rik, Satb2, Atf5, Snai3, Nanos3, Meltf, Smad6, Cilp2, Nppb, Dnajb13, Plk3, Fhod1, Pcdh19, Cyp4f14, Prkch, Parvb, St8sia1, Aurkc, Vwa5b1, Cdh17, Triml1, Or8b35, Loxl4, Gli2,
Prdm6, Ptgs1, Hlx, Cdc42ep1, Klhdc7a, Pdgfa, Rbp1, Msln, Abcb1a, Hoxb1, Ankrd33b, Pcp4l1, Acta2, Morc2b, Dkkl1, Fbxo27, Lgals4, LOC546296, Zeb1, Myo18a, Mmp12, Mme, Nherf4, Card10, 2810403G07Rik, Actg2,
Slc52a3, Prr33, Cpvl, Sfmbt2, Peg10, Cryaa, Hs3st3b1, Tfec, Snora62, Mdga1, Slc30a2, Esam, Lrrn2, Rasd1, Pknox2, Notum, Rab9b, Klf4, Ngfr, Sct, Spem1, Tmprss12, Camk2n1, Skor1, Mt4,
Rhox5, Ppp2r2c, Hoxa5, Rpl10l, Wnt9a, Slc15a1, Rhox9, Sdcbp2, B3gnt3, Or2bd2, Tinagl1, Gm5891, Sox1, Klk15, Tenm4, Cers6, Ceacam2, Accsl, Tfap2c, Tcstv6a, Ccl20, Cfap100, Ube2l6, Etnk1, Akr1cl,
Or5w17, Sh3tc1, Ceacam1, Meis2, Nnmt, Phf11c, 1600029I14Rik, Bmal1, Marveld1, Tnfrsf25, Gm12866, Flvcr2, Cphx1, Agxt, 1700013G24Rik, Eva1a, Rbms1, Mylpf, Slc51a, Trps1, Sox18, Slc38a5, Ppbp, Slc22a20, 5830411K21RIK,
Ulbp3, Srrm4os, 1810062O18Rik, Gpat3, Rab11fip5, Apol8, Ttc9b, Serpinh1, Ubash3b, Sh2d3c, AU018829, Col17a1, Bhlhe40, Eya1, Peg12, Gpm6b, Mep1b, Spred1, Sgcg, Pramel39-ps, Il33, AU021092, Sall3, Pdzd2, Selenbp2,
Mrgprf, F8, Tnfaip8l2, C77484, 8030474K03Rik, Kcnk4, Drp2, Tppp3, Omt2b, 1700111E14Rik, Dmrt1, A930024E05Rik, Nkx6-3, Pramel31, Khsrp, Wnt6, Spats1, LOC432488, Slc18b1, Tesc, Ptges, C2cd2l, Ncam1, GM1867, Gys2,
Thnsl2, Ccdc154, 4930519F16Rik, Ubtfl1, Cstdc4, Lhx2, Gcm2, Calml4, Pde1a, Hkdc1, Adgrd1, Asgr2, Samd9l, Hoxb8, 4930433N12Rik, BC021614, Manba, 4831410D14, Hoxa4, Prtg, Stfa2l1, Tmem253, Piwil2, Krtap6-5, Slc29a1,
Ube2u, Tnfrsf11b, BC026513, Adam25, Or8b1, Mfsd12, Zfp607b, Slc35g2, Mmd, Ebf4, D7Zem2, Ebf1, BC006965, Slc47a1, Serpinf1, Gm4779, Kctd1, Steap3, Islr2, Ccdc3, Igf2os, Lrfn2, Gsap, Ptprb, Magea9,
Ntm, Rlbp1, Tex14, Cib4, Gcnt3, F2r, Dock10, Erg, Gjb3, Aqp3, Hhat, Gm4567, Synj2, Tmem63c, Ccdc171, Scn3a, Vegfa, Cacna2d2, Tex35, Slc16a5, Rapgef3, Camk1d, Meox1, Itln1, Prss46,
Bace2, Exph5, 2200002D01Rik, 2310065F04Rik, Wnt4, Misp3, Zfp520-ps, Lix1, 5031425E22Rik, Foxf2, Plin2, Aard, Inhbb, Prss42, Magec2, Defb10, Bst1, Gata3, Ppp3cc, Itgb4, Cxcl11, 1700024G13Rik, Traf1, Nt5e, Abcb11,
Zeb2, Csta2, Fbxo43, Morc4, C86695, Pyroxd2, Serpina1c, Foxq1, BC032203, Ahnak, Zc3hav1l, Nkain4, Fbxl21, Cstdc1, E030011O05Rik, Stmn3, Cyp2b23, Aox3, Akr1c18, Eprn, Pramel6, Fxyd4, Efcab14, D930015M05Rik, Nek6,
Irf5

Down-regulated or lower (672):
Igsf1, Zic2, Sgk3, Gramd1c, 1110032F04Rik, Frmd7, Pcdh18, Bcl11b, Rassf6, 5430402P08Rik, Rbm46, LOC639968, Slc23a2, A330049N07Rik, Gstt2, BC061237, Ctxn3, Or10p22, Mir124-2hg, Or2ag2b, Fgg, Xdh, EG625670, Slc9a2, Lt1,
C530005A16Rik, Cyp2j9, Gadd45g, A130038J17Rik, Gpx2, Agbl5, 4930429E23Rik, 1700011B04Rik, Cyp4f15, Ntrk3, Garin5b, Lrrn1, Fabp7, Lilrb4a, Tac4, Dock7, 9930014A18Rik, Pou3f1, Rbfox1, Usp28, Rfx6, Hectd2, Ct55, C330026H20Rik, Or1e1,
Nbeal1, Slc28a3, Wnt16, Coro2a, Greb1, Zfp608, Mogat1, Oprk1, 4930449E01Rik, Gnao1, Peli2, Tbc1d4, 4833414E09Rik, Fam169b, 4930448N21Rik, 4731417B20Rik, Adh4, Krtap21-1, Cyp27b1, Vil1, Aadat, Ano5, Zhx1, Gm6419, Cbll1,
Grhl2, Cd209b, Prss8, Slitrk3, Or8g34, Ap1m2, Zfp946, Stk32a, Kif6, Fmn2, Kcnc4, A930006K02Rik, Adamts19, 1810014B01Rik, Ndrg2, Cacnb2, Fzd7, Or4c108, Marveld3, Coxfa4l2, Smc2os, Bnipl, Trh, Sprn, 2010010I01Rik,
Ikzf1, Prrg4, Sestd1, Fyb2, Ms4a2, Crb3, Irs4, Cytip, Adgrb3, Rab19, Pphln1, Or52n4b, 4932412D23Rik, Cdhr1, Slf1, Snca, H2-Q7, Slc7a3, Ms4a7, Kctd16, 9330159N05Rik, St8sia3, Fam229a, Hrh3, Hoxd1,
Mpzl3, Slain1, 9230110I02Rik, Astn1, Tmem52, Ikzf4, Kcnc2, Scg3, Ms4a14, Nudt16l2, Zfp36l3, E030044B06Rik, A730045E13Rik, Nxph1, D730003K21Rik, Trav3-3, Cxcl5, Hrc, Kcnq3, Cdh11, Rragb, Hrnr, Unc79, Egr4, Ankrd34a,
Gpx6, 4921511I17Rik, Igkc, D530037H12Rik, C230012O17Rik, Mthfd2l, Zfp36l2, Spag6, C87499, Sel1l3, Galnt3, Tunar, Or14a260, Stox2, Adamts15, Gm4166, Ovol2, D17Ertd165e, Or7e165, Ush1c, Dhdh, Slc35d3, Foxn3, Spon1, Zfp518a,
Lin28b, Tcte2, Stk26, 4933428M09Rik, A930017M01Rik, A830073O21Rik, Figla, Or11m3, Gprin2, Ms4a20, Brsk2, Lef1, Bcor, Plxnb1, Trim12c, 9430069I07Rik, Stx3, Tgfb1, Reno1, Igkv4-86, Adam22, Kcnh8, C330004P14Rik, D830013H23Rik, Gstt4,
Celf5, 6720467L15RIK, Gucy1b1, Ascl1, 4930461L14Rik, Stard6, Prdm1, Zic5, Rims4, Pou3f3, GM1358, Asz1, Cckbr, Tbc1d8b, Tmprss11c, Cyyr1, H2-Ab1, Dlx6, B930099G20, Cdh20, Slc6a7, Adamts17, Ssty1, Cenpf, Cd109,
Ncmap, Foxd3, Or52r1c, Alk, Stmn4, Cimap3, Kcnj3, Dcun1d5, Ly6h, Dennd2d, Rhox8, Tic1, Nsg2, Ralyl, Rem2, Snord116, Cldn6, Fgd2, 4933408N05Rik, 5031410I06Rik, A230107N01Rik, RP23-64F17.3, Crispld1, App, BC017612,
Adamts5, Adamts1, Gm11346, Bcl2l14, Cldn7, P2ry1, C130089K02Rik, Cldn1, Pkib, Mcoln3, A830018L16Rik, Higd1c, Itm2a, Tent5d, Tgtp1, 5330413P13Rik, Or8g26, Chrm3, Lratd2, Rnf180, Tspoap1, Pdha2, Hlf, Cxcl13, Cmah, Tox3,
Meox2, 4933435F18Rik, Cxcl12, Tmem54, Cnksr3, Slc25a53, 4930444P10Rik, Rft1, Slc9a7, Sh2d1a, Igkv4-69, Gabra3, Prss22, Itgb8, Bnip3, Spmip4, Hoxc11, Coch, Igfbp5, Mapk10, Svip, Ptpn18, Caln1, Plxdc2, Myb,
Txn1, Lrrc9, Pou6f1, Zdhhc19, Fbxo32, Parp8, Cfap299, Krt79, Pdlim3, Tnfaip8l3, Ikzf2, Pde5a, Cdh19, Fgf15, Defb26, Kcnk1, 5330438D12Rik, Pogk, Ocln, A130086G11Rik, Tdrd6, Or1e17, 9130209A04Rik, Prkg2, Map7d3,
Fgf13, Dlx5, Ripk4, Zcchc12, Ifi211, Cadm1, Esrp2, Or6b3, 4930506C21Rik, Frmd5, Cbln4, Mal2, Txlnb, Khdc1c, Arrb1, Atg10, D830035M03Rik, Prkg1, Bmpr1b, Airim, AF529169, Mzt1, Plcxd1, H2-Q8, Trpc3,
Wfdc17, Fancd2, Sema6a, Spib, Cd207, GM1643, Slc1a3, Cyp2j13, Cfc1, Has3, A530065N20Rik, Vmn2r30, Lamtor2, Tmem243, Igkv4-57, 4930426D05Rik, 4930432N10Rik, Boll, Myrfl, Cyp24a1, Mogat2, Plppr4, Cyp3a41b, Lad1, Or1m1,
Sphkap, Jph4, 2610307P16Rik, Orly, Synm, 4933407I05Rik, LOC432961, Pax8, Hdx, Adra2a, Kndc1, Grp, Cftr, 7530416G11Rik, Zbtb33, Mfsd2a, Ovol1, Gjb2, Fstl5, Gucy1a1, Aadac, Col25a1, LOC382131, Syt11, Fabp5,
Nalf1, Fam171b, Otx2, Mgat4c, Pla2g4a, Ugt8a, Spo11, Lag3, Ppp1r36, Acp5, Lypd6b, Upk2, Vrtn, Nfe2l3, Fam13a, Tmem100, Slc44a2, Sult2a2, Plekha1, Mybpc2, Tex26, A430042E23Rik, C87129, Nfatc4, Il20ra,
Col9a3, Tspan7, E330033J05Rik, Dpp6, Calhm6, Slc16a11, Clec4g, Slc27a2, Or52e2, Slc35f1, Cacna1g, Ly6g6d, Vwa2, Syce1l, Sult1c2, Pcp4, Ptchd4, A930037O16Rik, Bcl2l15, 4933407I18Rik, Qser1, 1700022F17Rik, Cfap221, Fezf2, Dll1,
1700001O22Rik, Tfap2d, Ticam2, Npy, Sox4, GM1315, GM667, Pkmyt1, Mfap3l, Zfp747l1, AI646023, Kcng3, Dnmt3bos, 4930532I03Rik, Bicdl2, Ccno, Lrrc3b, Vmn2r123, Slc5a7, Prok2, C230040D14, Tspan5, Abcc8, Gm20558, Miat,
Fgf5, Fut9, Slc25a27, Kcnj9, Zfp467, Zfp786, Batf, Kif1a, Cmtm1, Abcb5, Kcnh6, Dicer1, Ifna16, 2210039B01Rik, Cdh12, Tspan8, Col5a2, Saxo1, Dyrk4, Gm5409, Rasgrp1, Apln, 5430421B17, Pramel4, Lypd2,
1810053B23Rik, Pcdh20, Pold1, Pou4f3, Ahrr, Gdf10, Btla, Ppp3r2, Il10, Pcdhb21, Gabra4, Epdr1, Cracd, Slc19a3, Gjc3, Krtcap3, Mycl, Mcf2, Ifit1, Ahr, Hopx, Tfap2b, Prdm8, Plaat1, Dcst1,
C1ql3, Wdsub1, Ggt5, Xkr4, AW011956, Ednra, Or8g2b, Vwde, Prom2, E330010L02Rik, 1700108N06Rik, 1700102P08Rik, Igkv4-63, Lnx1, Kcna1, Rpl10a-ps2, Ciita, BC106175, Snhg14, Cbln2, Slc46a3, Higd1b, 1700023G08Rik, Egr2, 9030625G05Rik,
Sis, Igkv4-90, Acoxl, E130120C16Rik, BC066135, Vash2, Ptger4, LOC665276, A330023F24Rik, Ltc4s, Psors1c2, Il1rl2, Hoxd11, Or8c8, C78205, Cfap65, Apol10b, Abcc12, 4933405D12Rik, BC005764, Calcr, Colgalt2, LOC665918, Cyp4x1, Irf7,
Ccn3, Ceacam19, Fst, A730089K16Rik, 4930412F09Rik, 4932431L22Rik, Ccdc110, Pcdh17, Wnt5a, Sltm, Tmem200a, Penk, Lancl3, Cthrc1, Cyp19a1, 3100002H09Rik, Krtap4-16, Syt4, Trank1, Igtp, Kcnip2, Kdf1, Zim2, Bnc1, BC068157,
Neb, Ppfia2, Ly6g6e, Prr9, Or5b21, Mos, Serinc5, Rasgrp4, Sfrp4, Slc6a15, Sall2, Gimap7, Kcnq1ot1, Or5m8, Ca14, 4930421P05Rik, Gal3st4, Ppp1r3g, Col4a6, Atp6v0a4, Zp2, Ngp, Ctxnd2, A230055J12RIK, 4933436I20Rik,
Plac8, Macc1, AB041803, Pdzrn3, Ptchd1, Dnmt3b, LOC100040223, Herc6, Tbx22, Nkx1-1, Vmn1r174, Pof1b, Dsel, Ndp, Sult1b1, Mpp3, Cd24a, Cyp4a12b, Pak3, Fgf21, Adcyap1r1, Slc39a8, EST974366, Fads6, Slc30a10,
Grik4, Hes5, Cdc50b, Mir670hg, Rnf152, EG620532, 4931430N09Rik, Cyp2j11, Prlr, Tmem213, 1700052I22Rik, Cd164l2, 1700121N20Rik, Rgs2, Or1n1b, Cyp3a13, Mbnl3, Mmp16, Upk3bl, Glrx, Esrp1

Study: PMID:19796622
